ncRNA deadenylation (GO:0110008)
Mus musculus, miEAA, GO Annotations indirect mature

microRNAs (2):
mmu-miR-329-3p, mmu-miR-362-3p
